Organism: Homo sapiens
Source: Rat Genome Database disease ontology annotations
Evidence codes: IEP expression pattern; ISO sequence orthology

Genes annotated directly (7):
- AGR2 (anterior gradient 2, protein disulphide isomerase family member): IEP PMID:19714807
- BMI1 (BMI1 proto-oncogene, polycomb ring finger): IEP PMID:19585519; ISO PMID:19585519
- CBX7 (chromobox 7): disease progression, IEP PMID:20185297
- CCND1 (cyclin D1): IEP PMID:12882690 | disease progression, IEP PMID:11751405
- DNMT1 (DNA methyltransferase 1): IEP PMID:19424621
- HDAC1 (histone deacetylase 1): IEP PMID:19424621
- IKBKB (inhibitor of nuclear factor kappa B kinase subunit beta): disease progression, ISO PMID:22056382 | severity, ISO PMID:22406536

Disease: Pancreatic Intraepithelial Neoplasia
A histologically well-defined precursor to invasive ductal adenocarcinoma of the pancreas.
Identifier: DOID:9004078
Synonyms: PanIN
Parent terms: is a pancreatic cancer
